# ANOPHTHALMIA AND PULMONARY HYPOPLASIA

Organism: Homo sapiens
Source: DisGeNET, all sources
Class: Disease or Syndrome

Score 0.3 or more (2):
- STRA6 (signaling receptor and transporter of retinol STRA6)
- RARB (retinoic acid receptor beta)

Score 0.1 to 0.3 (31):
- AKT1 (AKT serine/threonine kinase 1)
- BRCA1 (BRCA1 DNA repair associated)
- BRCA2 (BRCA2 DNA repair associated)
- CD44 (CD44 molecule (IN blood group))
- CDKN2A (cyclin dependent kinase inhibitor 2A)
- CTNNB1 (catenin beta 1)
- EGFR (epidermal growth factor receptor)
- EPHB2 (EPH receptor B2)
- ERBB2 (erb-b2 receptor tyrosine kinase 2)
- GLI1 (GLI family zinc finger 1)
- HIF1A (hypoxia inducible factor 1 subunit alpha)
- IL6 (interleukin 6)
- CXCL8 (C-X-C motif chemokine ligand 8)
- PDX1 (pancreatic and duodenal homeobox 1)
- KRAS (KRas proto-oncogene, GTPase)
- SMAD4 (SMAD family member 4)
- MYC (MYC proto-oncogene, bHLH transcription factor)
- PIK3CA (phosphatidylinositol-4,5-bisphosphate 3-kinase catalytic subunit alpha)
- PIK3CB (phosphatidylinositol-4,5-bisphosphate 3-kinase catalytic subunit beta)
- PIK3CD (phosphatidylinositol-4,5-bisphosphate 3-kinase catalytic subunit delta)
- PIK3CG (phosphatidylinositol-4,5-bisphosphate 3-kinase catalytic subunit gamma)
- MAPK1 (mitogen-activated protein kinase 1)
- STAT3 (signal transducer and activator of transcription 3)
- ZEB1 (zinc finger E-box binding homeobox 1)
- TGFB1 (transforming growth factor beta 1)
- TP53 (tumor protein p53)
- WNT7B (Wnt family member 7B)
- LEPQTL1 (Leptin, serum levels of)
- MMRN1 (multimerin 1)
- CD274 (CD274 molecule)
- MIR21 (microRNA 21)

Score below 0.1, mostly text-mined (1377):
GPC1, MAP2K7, PTEN, TNF, VEGFA, VIM, YAP1, FN1, SOX2, SPARC, HMGA2, PROM1, ABCG2, MIR217, MIR34A, MTOR, GATA6, TNC, NFE2L2, NOTCH1, PTGS2, PDHX, MIR10B, MIR148A, EGF,
GABPA, IGF1, LGALS3, LUM, MMP14, MT-CO2, RAC1, MIA, TNFSF10, H3P10, ALB, ATM, CCND1, CDK4, EZH2, FOXO1, GNAS, HDAC1, HGF, IL1B, CXCR2, CXCL10, L1CAM, LGALS1, MMP2,
MMP9, MUC1, PDCD1, PKM, RAF1, TIMP1, CXCR4, DCLK1, KLF4, BAG3, MSLN, AGR2, MUC16, MALAT1, MIR212, MTCO2P12, ACTB, AGER, ALDH1A1, ANXA2, BCL2, CA9, CEACAM5, CEBPA, CLDN4,
CTSE, ENO1, HSPA5, CCN1, IL1A, EPCAM, SMAD2, SMAD3, MET, PLEC, PRKAR1A, REG1A, RELA, RRM2, CXCL12, SOX9, HNF1A, THBS2, TWIST1, USP9X, BECN1, TNFRSF10B, TNFRSF10A, POSTN, NES,
DKK1, SIRT1, BRD4, SETD2, DNER, LRG1, PTF1A, MIR141, MIR216A, MIR375, AREG, ARR3, BMI1, CASR, CCK, CD47, CDC42, CDKN1A, CDX2, CRP, CSF2, CSF3, CXADR, EIF4EBP1, EIF5A,
F2RL1, F3, FGFR2, VEGFD, FOXM1, FOXO3, HMGB1, HOXB7, HES1, IFNG, IGF1R, IKBKB, IDO1, ITGB1, LCN2, LGALS4, LOXL2, MDM2, MSH3, MUC4, MUC5AC, NFKB1, NOS2, NOTCH3, NT5E,
NTS, PAX6, PECAM1, PGAM1, SERPINB5, PLAUR, POU5F1, MAPK3, MAP2K1, PRNP, PTCH1, S100A4, SKP2, SLC2A1, SOAT1, SPG7, SPOCK1, ADAM17, TFF1, TGFA, TGFBR2, YY1, IQGAP1, NRP1, NR1I3,
TRIM13, PAK4, IGF2BP3, LILRB1, SMUG1, NUPR1, TBK1, FOXP3, GDE1, FBXW7, MUC13, ACKR3, WNK1, PALB2, PEAK1, SOX2-OT, LIN28B, MIR100, MIR155, MIR192, MIR29A, MIR135B, MIR193B, POU5F1P3, POU5F1P4,
CXADRP1, CCR2, MIR216B, CD24, ABO, ADM, PARP1, ADRA1A, ADRA2B, ADRB2, ANXA1, APEX1, AQP3, ATF3, AXL, BCAT2, BRS3, DDR1, CAV1, CDK1, CDC20, CEL, CFTR, CHUK, CMA1,
CCR6, ABCC2, CRABP2, MAPK14, CTLA4, CUX1, CX3CR1, DCK, DNMT1, DNMT3A, ATN1, DYRK1A, E2F1, ECT2, EDNRA, EIF4E, ELAVL2, SLC29A1, EPHA4, EPS8, FBP1, FUT4, GAP43, GCG, GLP1R,
GOT1, CXCR3, GPR42, GSK3B, HDAC2, HK2, HMOX1, FOXA2, HOXB9, HPGD, HRAS, PRMT1, IDUA, IFI27, IGFBP2, IGFBP3, IL4, ITGA3, JAG2, KCNN4, KRT19, STMN1, LEP, LGALS3BP, SMAD7,
MCL1, MDH1, MDK, MDM4, MEN1, MLH1, MMP1, MRC1, ABCC1, MUC2, NFATC1, TNFRSF11B, OPRM1, SERPINE1, SERPINB2, PAK1, PCNA, PDPK1, CDK14, PGK1, PIN1, PKHD1, PLAU, PLP1, PPP3CA,
PRELP, MAPK8, PRL, PRSS1, KLK10, PSMD9, PVT1, RAB5A, RBP4, RET, RPS27, S100A1, S100A6, S100A9, S100B, CCL2, CCL18, SFRP4, ST6GAL1, SLC5A5, SLC16A1, SNAI1, FSCN1, SOX4, SSTR4,
STAT5A, STAT5B, STK11, SYT1, TEAD1, TERT, TGFB2, TGFBI, TGFBR1, TGIF1, TGM2, THY1, TNFRSF1B, TTK, EZR, WEE1, XPO1, XRCC5, DEK, TFPI2, FOSL1, USP5, GPR68, TAGLN2, LGR5,
ADAM9, CES2, PER2, SQSTM1, SLC16A4, SLC16A3, LPAR2, LONP1, ROCK2, GDF15, ISG15, MTSS1, SPRY2, RACK1, ZNRD2, IGF2BP2, CXCR6, DCTN6, CKAP4, FERMT2, ITGA11, MYOF, BBC3, SRPX2, MCAT,
MCTS1, NOX4, TMED7, IRAK4, DLL4, RNF43, PARPBP, CEMIP, SLC28A3, GORASP1, S100PBP, WNK2, PPP1R2C, CD276, REG4, AFAP1-AS1, MTDH, AHNAK2, BHLHA15, MPEG1, ASPM, TICAM2, CLMB, MIR107, MIR142,
MIR145, MIR15A, MIR200C, MIR203A, MIR204, MIR206, MIR210, MIR221, MIR23A, MIR27A, MIR29B2, MIR301A, PIM3, MIR337, MIR429, MIR501, MIR506, MIR483, UCA1, MIR615, MIR454, HOTAIR, MIR877, MIR874, TMED7-TICAM2,
LINC01133, HOTAIRM1, COMMD3-BMI1, SIRT1-AS, H3P23, ABL2, ACYP2, ADAM8, ADAM10, ADCY3, PLIN2, GRK3, AFP, AGTR1, AGTR2, AHR, AKT2, ALK, ALOX5AP, AMH, ANGPT2, BIRC2, XIAP, BIRC5, APOB,
APOE, APP, APRT, FAS, AQP1, ARSA, ASPH, ASS1, RERE, ATP2B1, ATP2B2, ATP2B3, ALDH7A1, ATR, AZGP1, BDNF, BGLAP, BGN, PRDM1, BNIP3, BNIP3L, BRAF, ZFP36L2, KLF9, KLF5,
BTF3, BTF3P11, BTG1, BTK, BUB1, TSPO, C1QBP, VPS51, CALR, CAMP, CAPN1, CAPN2, CAPN3, CASP1, RUNX2, CBL, CCKBR, CCND3, CCNG1, CD9, MS4A1, CD80, CD34, CD36, CD38,
CD40, CD63, CD68, CD151, CDC6, CDC25A, CDC25B, CDC25C, CDH1, CDH2, CDH3, CDH10, CDH15, CDH17, CDK5, CDK6, CDK7, CDK9, CDKN2B, CDKN2D, CDKN3, CDO1, CEBPB, CETN1, CFL1,
CEACAM3, CEACAM7, CHEK1, CHGB, CHKA, CHRM3, CHRNA7, CLU, CCR5, CNC2, CNN2, CNR1, COL1A1, COL11A2, KLF6, MAP3K8, CPB1, CREBBP, CRK, CRKL, CSF1R, VCAN, CSTA, CCN2, CTSB,
CTSZ, CYB5A, CYBB, CYP3A5, DAB2, DAG1, ACE, DCX, DDX3X, DHX9, DEFA1, DNMT3B, DPEP1, DRD2, DSG2, DSG3, DUSP1, DUSP2, ECM1, EFNB2, EGR1, EPHA2, EIF4A1, EIF4A2, EIF4G1,
EML1, CTTN, ENG, EPAS1, EPHB4, EPO, ERBB3, EREG, EYA4, ERN1, ESR1, ESR2, ETS1, F2R, F9, FAAH, FABP4, FABP5, FAP, FASN, FCGR3A, FCGR3B, FCGRT, FCN2, FDPS,
FEN1, FER, FES, FGF7, FGF10, FGFR1, GPC5, FGFR4, FHIT, FHL2, FOXL1, FOXC2, FLI1, FLOT2, FOLH1, FOLR1, FUS, FUT3, FYN, GABRP, GAD1, GALNT3, GAPDH, GATA1, GBP1,
GCHFR, KAT2A, GDNF, GEM, GFI1, GLI2, GLUD1, GLUL, GNAI2, GOT2, GP2, GPI, MKNK2, GPT, GPX1, GPX4, GRB2, CXCL1, GSN, GTF2H1, HAS2, HCLS1, HCRT, HCRTR1, HGD,
NRG1, HK1, HLA-A, HLA-DRB1, HLA-G, HMGA1, HMMR, HNF4A, ONECUT1, HNRNPA1, HNRNPA2B1, HNRNPK, HNRNPU, HOXC8, HP, HSF1, HSPA9, HSP90AA1, HSPD1, HSPE1, HTC2, ID1, IDH1, IFIT3, IGF2,
IGFBP5, IL2, IL2RB, IL6R, IL6ST, IL7, IL12A, IL15, TNFRSF9, ILF2, ILK, INPP5D, INSM1, INSR, ITGA1, ITGA5, ITGAV, ITGAX, ITGB4, ITGB6, JAK1, JAK2, JUN, CD82, KCNJ16,
KCNK1, KCNK2, KDR, KIT, KRT16, KRT17, KRT81, LAMA3, LAMB3, LAMP1, LAMC2, RPSA, LASP1, LDHB, LDLR, LIF, LIMS1, LIPE, LOX, LTBP2, TM4SF1, MAGEA3, MAP6, MAZ, MCAM,
MCM2, ME2, MEIS1, MFAP1, MIA2, CXCL9, MAP3K10, NR3C2, MMP7, MMP10, MNAT1, MSMB, MST1, MST1R, MSX2, NUDT1, MMUT, MYBL2, MYD88, NBN, NUCLEOLIN, NEDD4, NEDD8, NEDD9, NELL1,
NEU2, NFATC2, NFKBIA, NGF, GNE, NPY, NOTCH2, NOTCH4, YBX1, NTF3, NTRK1, ROR2, NTSR1, NR4A2, OSM, P2RY4, P4HA1, PA2G4, PEBP1, PAEP, PAFAH1B2, PRDX1, PAK2, PAX2, PCBP2,
PCDH1, PDE4D, PDE8A, SERPINF1, PF4V1, PFN1, PGD, PHB1, PIGR, PIM1, PIK3R1, PLCD1, PLD1, PLG, FXYD3, PMAIP1, PMS2, PRRX1, PODXL, POLE, POLR2D, PON1, PON2, PPARD, PPARG,
PPIA, PPM1A, PPP2R2A, PPP4C, PRKACA, PRKACB, PKN1, PRKD1, PSPN, PRODH, LGMN, PRSS2, KLK6, PSG2, PSMA6, PYY, PSPH, PTBP1, PTK2, QSOX1, PTPRC, PVR, NECTIN1, NECTIN2, RGL2,
RAD51, RALGDS, RARA, PLAAT4, RASGRF1, REG1B, RNASE3, RNF2, BRD2, SNORD15A, ROBO1, ROBO2, ROCK1, ROS1, RPE65, RPL15, RRM1, S100A8, S100A11, SAA1, SAT1, SCN10A, SCT, SCTR, CCL4,
CCL5, CCL7, CCL8, CCL20, CXCL5, CX3CL1, SDC1, SDC2, SEMG1, MAP2K4, SET, SHBG, SHH, SLC8A1, SMN1, SMN2, SMO, SOS1, SOX11, SP1, SPP1, SQLE, SRC, SREBF1, TRIM21,
RO60, SSTR2, ST13, ST14, STIM1, AURKA, STXBP3, ABCC8, SYP, TACR1, TAPBP, TAT, TCF4, HNF1B, TCF3, TCF7, TERC, TFAP2C, TFPI, TGFBR3, KLF10, TIAM1, TIMP2, TK1, TLR1,
TMPO, TOP2A, TPBG, TPMT, TRAF2, TRAF6, TRPC3, TRPM2, PHLDA2, TTR, TULP3, TNFSF4, SUMO1, UCN, UCP1, NR1H2, KDM6A, UVRAG, VAV1, VCAM1, VEGFC, VGF, VWF, WIPF1, WNT1,
WNT5A, WNT11, XBP1, YWHAZ, ZIC2, CSDE1, IL1R2, FZD5, SCG2, MAPKAPK3, TFEB, AIMP2, ADAM12, KMT2D, SLC7A5, NCOA3, UBL4A, ARID1A, BAP1, FZD1, SPARCL1, OGT, PARG, HAT1, CST7,
MKNK1, KHSRP, NOP14, TP63, SOCS1, HYAL2, SERPINB7, ABCC3, TNFSF13, ADAM15, RIPK2, CFLAR, CCN4, HDAC3, CDK5R1, NR1I2, IER3, ARHGEF7, NAE1, MBD2, SKAP2, CDK5R2, SOCS3, CLIC3, DOK2,
GPRC5A, ASH2L, ATP6V0D1, SLC28A1, OSMR, AURKB, MTA2, DLG5, PTTG1, AIMP1, MAPKAPK2, GPR55, CD163, SLIT2, KL, ADIPOQ, CD101, GRAP2, NTN1, MAP4K4, EIF2AK3, GGPS1, ATG5, TBX4, EI24,
WTAP, AKAP12, ABCG1, ARHGEF10, IKBKE, TTLL4, MDC1, PUM1, CLSTN3, HDAC4, ZEB2, GAB2, MVP, FGF19, NR1H4, HDAC6, HDAC5, FRAT1, ABCB6, EDIL3, KIF20A, LRPPRC, CALCRL, RIDA, ABCC4,
DLEU1, IRF9, BTN3A3, NDRG1, PRMT5, VAV3, SEMA4D, SEMA3C, ATG7, UBD, LAMTOR5, HTATIP2, AHSA1, TXNIP, KHDRBS1, TNFSF13B, OGA, NFAT5, YME1L1, GIPC1, CCR9, NMU, COPS6, KCNQ1OT1, SDS,
IL24, RAB31, WWP2, UBE2C, WDR5, BTN3A2, HHLA2, PSIP1, MAP4K5, WIF1, ANXA10, CHEK2, SLC6A14, TP53TG1, CTRC, CILK1, FASTKD2, ZHX2, ARHGEF15, PALLD, ENDOD1, KDM6B, PHLPP1, NUP160, SIN3B,
MLYCD, CBX7, RIGI, NUP62, SNHG1, TRIM29, GCA, RNF19A, WWTR1, PNKD, ZNF451, POLDIP2, PRPF31, DGCR5, FBXO3, EHF, SLC17A5, USP21, SIGLEC7, LAT, DKK3, DKK2, PALD1, AGO2, SERP1,
GNMT, PDCD4, UBE2S, C1GALT1C1, RACGAP1, SENP1, RMC1, IL21R, IL22, CUZD1, TAS2R10, ASCC1, GAL, DCTN4, HSPA14, MZB1, GOLM1, TLR7, SLC22A17, PLAC8, CHST15, CRLF3, SIRT6, IL23A, CYRIB,
NSG2, SUFU, RAB23, MAP3K20, H2BC12L, SOX18, KRT20, ROBO4, PAF1, XAF1, TRPM7, ESRP1, PGPEP1, OCIAD1, LPCAT2, SLC35F6, TUG1, SLC52A1, ANO1, HEATR1, PACC1, IMP3, LAPTM4B, ZNF331, KIF21A,
CHD7, HHAT, DEPDC1B, KDM3A, EMC3, PBK, PCDHAC2, EIF5A2, TMPRSS4, C1GALT1, SMYD2, MEPE, SLC12A9, AKR1B10, PNPLA2, CD177, SLURP1, SALL4, MCOLN1, DANCR, AICDA, NLN, PCDH10, KLHL1, CIP2A,
CCAR2, ACE2, SAV1, PRDM14, GOLPH3, VSIR, ROBO3, ATL2, HHIP, TNS3, CERK, DEPTOR, GATM, NADK, STK33, AHNAK, FSD1, BHLHE41, HMGN5, BIRC7, VTCN1, RTL10, THAP9, VASH2, GRHL2,
STN1, CCDC68, PDCD1LG2, ITIH5, MAP1LC3B, VMP1, PITPNM3, FSD1L, IMMP2L, DTNBP1, USP44, ANTXR1, MINDY4, SNORD35B, NT5C1A, KDM2B, RITA1, ATG4D, SNORD14B, SNORD14C, SNORD14D, SNORD14E, TSLP, SEC11C, IL33,
SMDT1, MYOZ3, NAF1, DMKN, FOXP2, SFXN1, OPN4, CYTOR, PLCD3, CDCA5, NOSTRIN, TM4SF18, SPPL3, ZG16B, MSI2, UHMK1, REG3G, AP1S3, ACVR1C, MUCL3, MUC17, BPIFA2, MPP7, COMMD7, BTNL9,
FEZF1-AS1, PRAG1, RASSF6, IDO2, CADM4, MUC20, LEMD2, SACK1B, RICTOR, NEAT1, BCL9L, PRECSIT, F11-AS1, SNHG15, MCIDAS, ARSH, C6orf58, LINC-PINT, HRNR, FEZF1, TNFRSF10A-DT, LETR1, LINC00511, MIR10A, MIR125A,
MIR129-2, MIR130B, MIR139, MIR143, MIR144, MIR150, MIR183, MIR184, MIR186, MIR193A, MIR205, MIR211, MIR214, MIR218-2, MIR219A1, MIR222, MIR223, MIR224, MIR23B, MIR25, MIR296, MIR29B1, MIR302A, MIR30A, MIR30B,
MIR32, MIR320A, MIR33A, MIR7-1, MIR7-2, MIR7-3, MIR93, MIR96, MIR98, MIR17HG, MIR133B, MIR323A, MIR330, MIR335, MIR342, MIR345, MIR367, MIR370, MIR361, MIR377, MIR378A, DUXAP9, MIR31HG, MIR448, HNP1,
MIR451A, MIR410, MIR488, MIR181D, HYCC1, MIR487A, LINC00205, H3P38, MIR539, MIR545, HNRNPA1P10, MIR557, MIR577, MIR637, MIR661, MIR663A, DEFA1B, MIR766, MIR675, MIR891B, MIR541, MIR873, MIR301B, MIR940, MIR889,
C20orf181, SYCE1L, MSC-AS1, TMEM238L, MIR1294, MIR664A, MIR1290, HOTTIP, MIR4295, MIR4312, LINC00673, LINC01672, TSPOAP1-AS1, PSMB8-AS1, SPRY4-IT1, PANDAR, CCAT2, CASC9, ZNF451-AS1, LOC102724334, CDR1-AS, SNHG14, LINC01638, UPK3B, LINC02605,
H3P13, H3P40

UMLS: C1832661
